Organism: Xenopus tropicalis
Source: Gene Ontology annotations
Aspect: cellular component
Evidence codes: IBA biological aspect of ancestor; IEA electronic annotation

Genes annotated directly (2):
- ric1 (RIC1 homolog, RAB6A GEF complex partner 1): part of, IEA; IBA
- rgp1 (RGP1 homolog, RAB6A GEF complex partner 1): part of, IBA

GO term: Ric1-Rgp1 guanyl-nucleotide exchange factor complex
A protein complex that acts as a nucleotide exchange factor for the GTPase Ypt6p, and is required for fusion of endosome-derived vesicles with the Golgi.
Identifier: GO:0034066
Parent terms: is a guanyl-nucleotide exchange factor complex; part of Golgi apparatus
